Eisenmenger Complex
Homo sapiens, DisGeNET, all sources

UMLS: C0013743
Class: Disease or Syndrome

Score below 0.1, mostly text-mined (13):
- BMPR2 (bone morphogenetic protein receptor type 2)
- EDNRA (endothelin receptor type A)
- NAA10 (N-alpha-acetyltransferase 10, NatA catalytic subunit)
- PAH (phenylalanine hydroxylase)
- PROC (protein C, inactivator of coagulation factors Va and VIIIa)
- SPP1 (secreted phosphoprotein 1)
- TBX1 (T-box transcription factor 1)
- TGFB1 (transforming growth factor beta 1)
- TGFBR1 (transforming growth factor beta receptor 1)
- TGFBR2 (transforming growth factor beta receptor 2)
- TGFBR3 (transforming growth factor beta receptor 3)
- THBD (thrombomodulin)
- MRO (maestro)
